# ultraviolet

Organism: Homo sapiens
Source: Harmonizome dataset GeneRIF Biological Term Annotations
Set type: biological term
Association: gene-biological term associations from literature-supported statements describing functions of genes
Measurement: association by literature curation

Genes (121):
AKT1, ANGPT2, AREG, ATM, ATR, BAD, BAX, BCL2L11, BRCA1, C1D, CASP9, CAT, CCND1, CDKN1A, CDT1, CHEK1, CHEK2, CIRBP, COL1A2, COL3A1, COMT, CRH, CRYAB, CUL4A, CUL4B,
CYP2S1, DBF4, DCN, DDB2, DEFB4A, DTL, DUSP1, E2F1, EGFR, ELAVL1, ERCC2, FAS, FASLG, FMOD, FOXO3, GNAQ, GZMB, H2AX, HIF1A, HLA-DRB1, HSPA4, ID3, IL10, IL18, IL20,
IL33, IRF3, JTB, JUN, JUND, KAT5, KLRK1, KMT5A, KNSTRN, LATS2, LGALS1, LRRC3B, MAPK1, MAPK14, MAPK8, MC1R, MCL1, MIF, MIR155, MIR21, MIR23A, MITF, MMP1, MMP2, MMP3,
MMP9, MPLKIP, MVK, NFE2L2, NFKB1, NFKBIA, NOS2, NOS3, NOTCH1, NR4A1, NR4A2, NUDT1, OCA2, PBK, PCNA, PDRG1, PIK3R1, PIM2, PMAIP1, POLH, POLI, PRPF19, PSME3, PTEN, PTGFR,
PTPRK, RELA, RNF113A, RRM2B, SLC45A2, TGFB1, TGM2, THBS1, TLR2, TLR4, TNF, TP53, TP63, TRPM1, USP1, UVRAG, VDR, VIM, XPA, XPC, XRCC1
